Relations of Homo sapiens LINC00518 in curated interaction databases, through Pathway Commons

LINC00518 interacts with APBB2 (IntAct) [PMID 32814053]; ATXN1 (IntAct) [PMID 32814053]; CASP6 (IntAct) [PMID 32814053]; FGFR3 (IntAct) [PMID 32814053]; GRIN2C (IntAct) [PMID 32814053]; GSN (IntAct) [PMID 32814053]; HTT (IntAct) [PMID 32814053]; LAMP2 (IntAct) [PMID 32814053]; RAN (IntAct) [PMID 32814053]; TRIM55 (BioGRID) [PMID 31391242]; TRIM63 (BioGRID) [PMID 31391242]; UBQLN1 (IntAct) [PMID 32814053]; VAC14 (IntAct/BioGRID) [PMID 25416956].